GO term: oxidoreductase activity, acting on CH or CH2 groups, disulfide as acceptor
Species: Danio rerio
Database: Gene Ontology annotations
Description: Catalysis of an oxidation-reduction (redox) reaction in which a CH2 group acts as a hydrogen or electron donor and reduces a disulfide group.
Identifier: GO:0016728
Synonyms: oxidoreductase activity, acting on CH or CH2 groups, disulphide as acceptor
Parent terms: is a oxidoreductase activity, acting on CH or CH2 groups
Child terms with annotated genes: vitamin-K-epoxide reductase (warfarin-sensitive) activity (1); ribonucleoside-diphosphate reductase activity (3)
Aspect: molecular function
Evidence codes: IEA electronic annotation

Genes annotated directly (1):
- vkorc1 (vitamin K epoxide reductase complex, subunit 1): enables, IEA

Further genes annotated to more specific terms (3):
rrm2b, rrm2, rrm1
